Set: PMC5637904-PATH-243-193-s016.xlsx-human Down In Fat SOX11-Table S5C Downregulated Genes In Tumours From DCIS-SOX11 Cells Compared To DCIS-lacZ Cells Injected Into Mammary Fat Pad
Species: Homo sapiens
Database: Enrichr library Rummagene signatures
Study: PMC5637904
Set type: gene sets mined from supplementary tables of open-access papers
Resource: https://rummagene.com/

Labelled down (634):
AURKB, PGM2L1, GPM6A, FES, RASSF4, TRIM16L, CDC25C, FBLN2, SLC26A7, LYN, TRAF3IP3, CEP55, PRXL2B, NXPH4, CYCS, NMU, HMGB1, LHX5, LMNB1, LCP1, TEAD4, SIX2, UBA7, CARHSP1, ZNF90,
ATP5F1B, TNIP1, GGT5, ARNT2, MFF, ADGRV1, CA13, GPI, MMP7, PKMYT1, VILL, GLIS2, DENND3, NRM, OPRK1, SAA1, AURKA, MARCKS, NMB, GMEB1, ZNF732, COL4A3, PKN1, LRRC4, PPTC7,
ESD, SDCBP, NUP85, ARHGEF10L, ERO1A, RPL22L1, MBOAT2, PPP2CA, KLK6, GRPEL2, DTYMK, NRN1, CXCR4, ITPKA, RAET1E, PIF1, MISP, HACD1, STAP2, DAPP1, RBMS1, GBE1, LCN2, SLC43A3, KIF15,
PACSIN1, CDIP1, CAVIN3, SBK1, FLT3LG, SLC18B1, ATP5MC3, ZNF358, SNX9, ZNF585B, MCF2L, KLHL23, VMP1, PCDHB2, CENPQ, ZMYND15, MKI67, ARL14, BUB1B, SUSD4, STN1, ATP6V1B1, SAA4, TCF7, SPAG8,
PHYH, PPARGC1A, DEGS2, SPATA6L, CLDN9, BBOX1, MXD1, BIK, NFKBIA, BARD1, SOD2, SLC11A2, NEURL3, CA9, SDHD, LRRC20, RGS11, UNC13D, FXYD5, UPP1, FOXQ1, FTH1, HMGCS1, BMP3, IL17C,
DNAJC25, GGH, PSMB8, CDC42EP1, HMCES, SMIM24, IRAK2, CCNA1, SLC16A5, AIFM3, WFDC2, GLIPR1, FRG1, NCOA7, KHDC1L, ZNF726, RND2, IL27RA, DNAJC25-GNG10, BIRC3, PSMC3IP, SH3BP2, RBPMS2, MRPS5, KEAP1,
F3, ENO2, RBM46, NOXO1, HS6ST3, IFIH1, MGAT4C, APOL3, KCTD11, TPI1, CENPM, RASGEF1A, APOBEC3B, OPN3, SLC12A7, TMEM213, ZNF728, MBOAT1, CCNA2, PTTG3P, ENY2, HJURP, RPS6KL1, CDKN3, MUC16,
GLIS3, NSUN7, MAOB, CENPW, CD14, SDC4, ZSCAN2, IQGAP3, SAA2, ATG9B, RBM22, PATZ1, CXCL17, ADAMTS14, MRPS9, IKBKE, IRF1, PKP4, HPRT1, NCAPH, CIT, APOL4, APOL2, ARL10, RAC1,
SKIL, GPX4, TMPRSS11E, GTSE1, PRKRA, MAPK8IP1, DNAH11, CCL20, ANP32E, CD4, KHK, P3H2, PRDX2, FAAH, PARD6A, BAHCC1, NUSAP1, KRT8, INSIG2, SRSF1, SALL4, RIMS1, RRM2, LDLRAD4, SPIRE1,
YPEL1, COL28A1, SBSPON, ZNF117, MAFF, TACSTD2, EPCAM, CSTB, STK31, H1-0, SPC25, ZFP69, TNFAIP2, MT1X, IRF7, STK38, COMP, MLLT3, FBXL19, EFEMP2, PLRG1, GPRC6A, ID2, VLDLR, UIMC1,
EZH2, MTPAP, HIRIP3, MEX3D, CSRP2, HDAC2, ZNF708, METTL21A, CENPF, PIM1, SDC2, ABCA7, LPL, ANKLE2, KIFC1, ZNF735, CP, WEE1, FAM221A, PASK, GINS3, DUT, SLC1A1, ELOVL7, ST6GALNAC4,
AFDN, SESTD1, CASP2, P3H3, FBXL16, TENT5B, EFHD1, TTC29, GAB4, RTKN2, XKRX, EBP, TMEM132E, SMS, ITGAM, PLEKHS1, NDC80, RACGAP1, PFKP, NPR3, OLA1, TMEM71, TRIM8, NDRG1, NKX3-1,
APOBEC3G, GPR19, NDUFA6, ZC3H12A, MT2A, FUT2, PRPF38A, GAB2, GAS7, MND1, ZNF585A, SYNJ2, RAET1G, MAP3K8, GPR137, PRRT2, CYSTM1, CHMP2B, SCCPDH, GFER, APOBEC3D, NCKIPSD, TACC1, CENPH, CXCL1,
THAP11, NDUFC2-KCTD14, NR2F2, GNG10, CHMP4BP1, CDC42EP4, DSN1, C3, LRRC55, NT5M, ATF3, DARS1, RASGEF1B, LRAT, CST6, BMP4, COXFA4L2, KYNU, EMP3, VEGFA, FUT2BP, RNF169, ANKRD1, VDAC3, TNFSF12,
ZNF679, PLSCR1, PSIP1, PBX4, ZNF718, ATP5PO, SYNGR3, MEIS3P1, RAET1L, MACC1, TLR2, RHNO1, PDK1, CD28, FDPS, ASS1, LRRC75A, UBE2C, RARRES1, KLK1, GSTA5, FAM124A, PTGES2, APOBEC3H, PATL1,
ACAT2, RIMKLA, NARF, ZNF595, ATP6V0D2, ZNF506, SKA1, RBPMS, ALDOC, MEIS3P2, DTNA, STMN1, UQCRFS1, NFKB2, TK1, AGFG1, ITGB2, STX11, SLC16A3, KCTD14, ETS1, TSPAN2, KHDC1, CD83, GOT2,
BUB1, SLC25A5, NASP, PDHA1, INTS4, POU2AF3, PLAGL1, KRT81, HSPD1, CIAO2A, ALG8, MYO5B, TOP2A, MYH14, SMAP1, WDR45B, UBE2E3, GTF2IRD1, CGN, DCHS2, KRT18, YWHAZ, RNASEH2A, GPRC5A, SECTM1,
ZSWIM4, SLC25A37, HSPA1B, SLC2A6, KLK10, BNIP3L, PRRX2, JPT1, NCAPG, SLC8B1, TLCD3A, MASTL, NDUFC2, RELB, APCDD1, PTGES, MRPL15, LHFPL7, PLEKHB1, SAT1, ZNF490, RSAD2, COL4A4, P2RX7, SRGAP2,
PTTG1, KLF4, E2F5, TROAP, WRNIP1, NKAIN2, DLGAP5, HMGB2, CYP24A1, KRT19, ZBTB7C, PDE9A, ERRFI1, TMPRSS2, GYS1, CHRNA5, LRRFIP2, ZNF716, SPNS2, CEP152, GSTA3, FAM162A, STC2, PTPN18, SLC28A1,
GRB10, ATAD5, SAP30, DOT1L, BNIP3, CXCL16, PALD1, CACNG4, ANO7, RPA2, PCGF3, VTCN1, PPFIA4, E2F1, NME4, PLEKHJ1, COX5A, ADD2, ARRDC2, LMTK3, ATP6V0A4, MTFP1, CHRAC1, RAB20, HSPE1,
ZNF722, CXCL2, SIX1, PTMA, ACOT9, SERPINB6, TICAM1, MET, GSTA2, FGF13, PALM3, MYBL2, FOXP4, WDR54, PTX3, SLC28A3, HPSE, MIMS1, DBNDD2, PPP1R15A, CXCL3, CCNB1, ECI1, CTSS, KLF8,
FOXC1, PROM1, AQP1, ARHGAP42, AUTS2, SKA3, TNFSF12-TNFSF13, BCL2L14, CCDC68, ARRB2, ISLR, ANKRD10, OPTN, EXOSC8, DRC12, PTTG2, HILPDA, TYMP, SLC25A23, MVD, RND3, KIF18B, APOL1, CHMP4B, APOBEC3F,
EXOC4, COQ2, CHD3, ZNF486, CFL2, CRAT, UBE2D2, PTPRR, TNFAIP3, SLFN5, FSIP2, SPRR3, FOXA3, CBR3, LDHA, LRFN4, LONRF1, IER3, SLC6A11, ZNF880, PLAAT3, AS3MT, TMPRSS3, MMD, CGGBP1,
AFG3L2, VSIG10, UGCG, PIGA, CTSF, SLC44A4, TTC9, KIF11, PBK, GAREM2, RELT, SORBS2, SPINK1, TNFSF14, SLC60A1, KIF23, MCM6, UQCRFS1P1, KLK8, NFKBIE, APOO, GNG4, ARHGAP45, BCKDK, DYNC2I2,
ZWINT, NCMAP, LIMS1, NDUFA9, FAM167A, MEIS3, FOXD1, ILK, PEG10, GSTA1, PDXK, CDCA3, MYBPC1, TRIM16, IGFBP3, CCNB2, LOX, CENPA, GKAP1, ALDOA, KIF22, KAT5, BTG3, RAB32, LRR1,
VSTM5, NPFFR1, THAP4, TTK, ASF1B, GMDS, TAPBP, NGEF, DAZAP2
